mitochondrial ribosome
Candida dubliniensis CD36, Gene Ontology annotations

A ribosome found in the mitochondrion of a eukaryotic cell; contains a characteristic set of proteins distinct from those of cytosolic ribosomes.

Identifier: GO:0005761
Parent terms: is a organellar ribosome; part of mitochondrial matrix
Aspect: cellular component
Evidence codes: IEA electronic annotation

Genes annotated directly (1):
- CD36_32950 (mitochondrial 54S ribosomal protein uL29m): located in, IEA
